Gene set: KELLY
Species: Homo sapiens
Database: Harmonizome dataset DepMap CRISPR Gene Dependency
Description: cell line derived from Neuroblastoma Tumour (Cell Model Passports, SIDM01009)
Link: https://depmap.org/portal/cell_line/ACH-000259
Set type: cell line
Association: gene-cell line associations by sensitivity of cell line to gene knockdown
Measurement: relative cell proliferation

Genes (341):
GPR107, CYRIA, PBX1, MEIS2, INSM2, MAB21L1, SPG7, MYT1, ALK, IGF2BP1, SOX11, COQ6, ERC1, PNPLA8, STOML2, HIC2, KBTBD8, ZFAT, ISL1, KCNK13, PHOX2A, PRKCSH, PHOX2B, TFAP2B, SLC25A46,
XPNPEP3, FUS, ATP5MJ, GATA2, MBD3, MYCN, CABYR, SHISAL1, SSH2, MGA, NFE2L1, ZMYND19, ARHGEF2, ADNP, ERO1A, GANAB, TMEM126A, SRD5A3, EIPR1, NGLY1, PIM3, MRPL30, CCNF, TBC1D23, DDI2,
ATAD3B, PEAK3, COG5, PBX2, IDH3G, RNASEH2B, SPECC1L, ZNF800, FOXK2, PRAMEF11, NGRN, SLC35C1, ZMYM2, COQ3, NOVA2, MTRFR, COL6A3, ZFHX3, GTPBP8, MRM3, FDFT1, YIPF5, HAND2, GGA1, RALGDS,
RCOR2, MYLK, LAP3, SLC30A1, UBE3D, PGLS, FREY1, RMND1, LAMTOR1, SLC6A12, MICOS13, KDM1A, CLIP3, CEP350, PSMF1, COQ5, UGGT1, PIM1, SLF1, REXO2, IQGAP3, UBE2Q1, MRPL13, EPC1, SLIRP,
GTPBP10, RRAGD, COPS9, METTL8, UBE2B, GALR2, CLUH, BMP8A, SLC16A11, SEC14L5, EFR3B, JARID2, PIWIL4, SDHAF1, CES5A, MTG1, NLRP11, CIMIP2C, HADHB, EGLN1, BOLA3, KHDC4, TRIR, FDX1, KDM2B,
FBXL15, KRTAP4-4, GMEB2, ARL1, PCGF1, MRRF, TNN, PSKH1, VAPB, ATP2C1, SLC30A9, ZNF292, PPTC7, RTN4IP1, MAPKAPK5, JTB, HMG20A, RPUSD3, ZNF471, VCPIP1, RSF1, SLFN12L, MTERF3, RNASEH2A, RPH3A,
TIMM21, MRPL42, MPV17L2, KLHDC3, HEYL, BLM, TFB1M, LYRM2, IER3IP1, CEP43, RANBP9, S1PR4, SUCLG1, HEMK1, ZFP36L2, SUPT20H, CYREN, EIF3K, TAFA5, NDUFAF5, TADA2B, SYCE3, MCAT, DNAJB11, NANOGNB,
GTPBP2, GADD45GIP1, UNC45A, ITGA9, SAMD10, SLC10A6, APC, TNFRSF19, MRPL22, RMI2, LCE1D, ANKRD65, SCNN1D, NDUFS3, MMP23B, TRIM62, IBA57, KDM5C, HCCS, PRTG, LRIG2, DNAJC19, CFC1B, SNX27, NDUFAF6,
MRPL2, USP17L10, GATB, SNCB, FBRSL1, SPDYE4, FURIN, YWHAQ, EHBP1, MIX23, STARD4, NOA1, RNASEH2C, JAZF1, TRUB2, CCDC51, RDH10, ATRX, POLG, TMEM167A, FARP1, PITRM1, ZFR, RNASE2, GATC,
MRPL51, TADA1, NTF4, ZNHIT1, PDE12, GOLT1B, DDX28, CEP152, MAEA, IGF1R, HDAC6, CDIN1, STIM2, OSBPL1A, CLEC14A, DEFB134, MTERF4, ZNF511, SH2D4A, HNRNPH3, PIP5K1C, TMEM242, DHRS4L2, MRM2, MOB3A,
ARHGEF17, MRPL54, TRMT6, PSG11, IRS2, NDUFV2, VMA21, PPIH, IMMT, MRPS9, FANCM, TRMT61A, CHRNE, REV1, DNAJA4, CRACD, HEATR3, MCRIP2, GRSF1, UCKL1, TDP2, FASTKD5, RPIA, USP1, YBEY,
MRPS15, METTL27, HDAC2, FZR1, ZMYND8, RGS4, GFM2, GATA3, PPM1N, SOS1, PGM3, OXLD1, PLIN1, CENPX, STT3B, ZBTB48, GNA13, NIPBL, SCYL3, MEIS1, PRPS1L1, RABL2B, MRPL19, CEP55, WDR37,
TMEM240, LIG4, SDHA, ACSL4, TEPSIN, MRPS30, SLC25A36, MTRF1L, NT5C3A, SLC25A26, RABIF, ZNF143, ATP6V1G3, DDX17, ABHD16B, MRPS2, LPCAT3, VPS53, PTP4A2, VAMP1, NARS2, PCGF6, KLF13, ATP5PO, COQ7,
FBXL5, UNC5C, RMND5A, COX16, SLF2, RNASE8, ENDOG, ISCA1, POLE4, ATP5MK, ZW10, SSBP1, MARCHF6, ZNF124, VPS45, LIG1
